Organism: Homo sapiens
Source: Harmonizome dataset GO Biological Process Annotations 2015
Set type: biological process

Genes (46):
ALOX12 ALOX12B ALOX15 ALOX15B ALOX5 ALOX5AP ALOXE3 AOPEP CD74 DECR2 DEGS1 EDN1 EDN2 ELOVL2 ELOVL3 ELOVL5 FADS1 FADS2 FADS3 FCER1A GGT1 GGT5 GGT6 GGT7 GGTLC1
GGTLC2 LTA4H LTC4S MGST2 MIF PLA2G1B PLA2G4F PLA2G5 PNPLA8 PRG3 PRXL2B PTGDS PTGES PTGES2 PTGES3 PTGIS PTGS1 PTGS2 RNPEP RNPEPL1 SYK

Gene list: unsaturated fatty acid biosynthetic process
The chemical reactions and pathways resulting in the formation of an unsaturated fatty acid, any fatty acid containing one or more double bonds between carbon atoms. (Gene Ontology, GO_0006636)
Link: http://amigo.geneontology.org/amigo/term/GO:0006636
